# fructose 2,6-bisphosphate metabolic process

Organism: Bos taurus
Source: Gene Ontology annotations
Aspect: biological process
Evidence codes: IBA biological aspect of ancestor; IEA electronic annotation; ISS sequence or structural similarity

The chemical reactions and pathways involving fructose 2,6-bisphosphate. The D enantiomer is an important regulator of the glycolytic and gluconeogenic pathways. It inhibits fructose 1,6-bisphosphatase and activates phosphofructokinase.

Genes annotated directly (4):
- PFKFB3 (6-phosphofructo-2-kinase/fructose-2,6-biphosphatase 3): involved in, IEA; IBA
- PFKFB1 (6-phosphofructo-2-kinase/fructose-2,6-biphosphatase 1): involved in, IEA; IBA; ISS
- PFKFB2 (6-phosphofructo-2-kinase/fructose-2,6-biphosphatase 2): involved in, IEA; IBA
- PFKFB4 (6-phosphofructo-2-kinase/fructose-2,6-biphosphatase 4): involved in, IEA

Identifier: GO:0006003
Synonyms: fructose 2,6-bisphosphate metabolism
Parent terms: is a organophosphate metabolic process; is a carbohydrate derivative metabolic process
